neurodevelopmental disorder with hypotonia, epilepsy, and absent speech
Rattus norvegicus, Rat Genome Database disease ontology annotations

An autosomal recessive intellectual developmental disorder characterized by infantile hypotonia, profoundly impaired motor and cognitive development, absent speech, and early-onset seizures that has material basis in homozygous or compound heterozygous mutation in the UNC13A gene on chromosome 19p13.

Identifier: DOID:0061252
Parent terms: is a autosomal recessive intellectual developmental disorder
Evidence codes: ISO sequence orthology

Genes annotated directly (1):
- Unc13a (unc-13 homolog A): ISO from OMIM; ISO from ClinVar PMID:25741868
